metal resistance: normal (sodium)
Candida albicans SC5314, Candida Genome Database phenotype annotations

Parent terms: is a metal resistance: normal

Genes whose perturbation gives this phenotype (1):
- CNH1 (Cnh1p): null, homozygous diploid, classical genetics PMID:10832630
